# regulation of fatty acid biosynthetic process

Organism: Rattus norvegicus
Source: Gene Ontology annotations
Aspect: biological process
Evidence codes: IEA electronic annotation; ISO sequence orthology; ISS sequence or structural similarity

Any process that modulates the frequency, rate or extent of the chemical reactions and pathways resulting in the formation of fatty acids, any of the aliphatic monocarboxylic acids that can be liberated by hydrolysis from naturally occurring fats and oils.

Genes annotated directly (6):
- Eif6 (eukaryotic translation initiation factor 6): involved in, ISS; ISO
- Gip (gastric inhibitory polypeptide): involved in, IEA
- Nme1 (NME/NM23 nucleoside diphosphate kinase 1): involved in, ISS; ISO
- Nme2 (NME/NM23 nucleoside diphosphate kinase 2): involved in, ISO
- Pdk4 (pyruvate dehydrogenase kinase 4): involved in, ISS; ISO
- Scap (SREBF chaperone): acts upstream of or within, ISO

Further genes annotated to more specific terms (62):
Pibf1, Fabp5, Acadl, Lpgat1, Wdtc1, Abcd1, Elovl5, Ptgs2, Plaa, Ins2, Angptl4, Pla2g4a, Slc45a3, Brca1, Mir342, Pparg, Cop1, Nr1h2, Apoa4, Avpr1a, Ubr4, Kif12, Cd74, Mir30c2, Sirt1,
Edn1, Erlin2, Mapk9, Ceacam1, Mir30c1, Insig1, Nr1h3, Cyp7a1, Mir182, Trib3, Rgn, Mir204, Mir185, Acadvl, Avp, Mir132, Apoc3, Agt, Mid1ip1, Gpihbp1, Hnf4a, Apoc2, Sirt2, Pla2g3, Klhl25,
Abcd2, Mir96, Erlin1, Dcaf5, Edn2, Apoc1, Mlxipl, Insig2, Kat2b, Anxa1, Apoa5, Il1b

Identifier: GO:0042304
Synonyms: regulation of fatty acid anabolism; regulation of fatty acid biosynthesis; regulation of fatty acid formation; regulation of fatty acid synthesis
Parent terms: is a regulation of fatty acid metabolic process; is a regulation of lipid biosynthetic process
Regulates: regulates fatty acid biosynthetic process
Child terms with annotated genes: negative regulation of fatty acid biosynthetic process (27); positive regulation of fatty acid biosynthetic process (34); regulation of unsaturated fatty acid biosynthetic process (20)
